hereditary spastic paraplegia 55
Rattus norvegicus, Alliance of Genome Resources disease annotations

A hereditary spastic paraplegia that has material basis in mutation in the C12ORF65 gene on chromosome 12q24.

Identifier: DOID:0110807
Synonyms: autosomal recessive spastic paraplegia 55; autosomal recessive spastic paraplegia type 55; SPG55
Parent terms: is a autosomal recessive disease; is a hereditary spastic paraplegia
Evidence codes: IEA electronic annotation

Associated genes (1):
- Mtrfr (mitochondrial translation release factor in rescue): implicated via orthology, IEA based on MTRFR (Hsa)
